cis-stilbene-oxide hydrolase activity
Gallus gallus, Gene Ontology annotations

Catalysis of the reaction: cis-stilbene oxide + H2O = (+)-(1R,2R)-1,2-diphenylethane-1,2-diol.

Identifier: GO:0033961
Parent terms: is a epoxide hydrolase activity
Aspect: molecular function
Evidence codes: IEA electronic annotation

Genes annotated directly (2):
- EPHX1L (epoxide hydrolase 1 like): enables, IEA
- EPHX1 (epoxide hydrolase 1): enables, IEA
